ZBTB46 (zinc finger and BTB domain containing 46)
Homo sapiens, ChEA3, GTEx co-expression library

Content: the 300 genes whose expression follows the factor's most closely across GTEx samples

Co-expressed genes (300):
SHANK3, TLE2, MCF2L, MXD4, KLHL3, CROCCP3, BRICD5, MATCAP1, ZNF521, TSPAN9, ARVCF, SYNE1, FGF17, TNFRSF25, AP2A2, CCNP, XKR7, EN2, ZNF549, ALS2, TMC2, BARHL2, TMEM145, MTCL2, PRR35,
KCNK9, GRIN2C, CNPY1, UNCX, PRCD, CACNA1A, MAPK8IP3, RGS11, ZIC5, MORN1, GRM4, PPFIA4, TRMT9B, ZFYVE28, SHF, LINC00304, TMEM266, ZIC2, ZNF493, ZIC4, MAP3K12, CBLN1, ZIC3, LINC02054, PLCG1,
MMP24, MYT1, TLX3, TRIM67, SRRM3, MIR124-1HG, LUC7L3, DAB2IP, BARHL1, PRRT2, KCNC1, VSX1, MAMDC4, TMEM178A, KCNAB3, NEUROD1, LINC01772, UBAP1L, CCDC175, PKD1, SRRM4, CAMKK2, ZNF781, WSCD2, CBLN3,
SLC35F4, STRC, SNRNP70, GABRD, TMEM120B, AKAIN1, NPDC1, VWC2, ZNF251, CRTAM, ADAM11, ABLIM1, MTCL1, GABRA6, C20orf204, GALNT9, MDGA1, ETV1, MADD, SHISA8, ACAP3, MICAL3, PCDHA2, ZIC1, ZNF30,
STXBP5L, HECTD4, LRRC74BNL, CHN2, GRM1, SLC8A2, PAX6, ZNF767P, OSGEP, TPCN1, CLK4, UCKL1, DISP2, FGF9, PISD, LCN8, TUBGCP6, PPIP5K1, NEUROD2, ATN1, OTX2, NRXN2, MAB21L1, KCTD2, PRKCZ-AS1,
FGF3, GRIK2, ZNF528, ZNF382, PLK5, SKOR1, CELSR3, KCNT1, TIAM1, SEC31B, PCDHA8, ADAM20P1, ZP2, TMEM132E, GRIPAP1, CBFA2T3, SSPOP, SLC6A7, TRIM3, SPTBN4, KCTD6, NPTX1, EZH1, NDUFA6-DT, TFAP2E,
NREP, NISCH, ADAM22, DFFB, CHRD, SSTR2, MUTYH, CROCCP2, ZBTB18, CRYGS, RBFOX3, STXBP1, AMER3, CARMIL3, CNTN6, ADAMTS18, RNF112, CDH22, CKMT1B, LDLRAP1, ZNF671, ENO2, FAM131C, ZNF248, PCLO,
SYT2, HPCAL1, PCBP4, RUNX1T1, ZNF702P, STARD4-AS1, ZNF337, CLSTN3, FSTL5, MAST1, DELE1, PLEKHD1, RELN, CERS5, BICD1, CLVS2, MKRN7P, CAMK4, ZSCAN30, LINC02010, CHD7, MEGF11, CA10, GPR137C, FAT2,
INPP5E, SMG1P7, POGZ, VAX2, PCDHGC4, AFG3L1P, PIK3R3, C2CD5, MICAL2, SFI1, SCN2A, NPIPA1, SPHKAP, MRNIP, NEIL1, ANKS6, MTERF4, ASIC3, PHEX-AS1, KIAA0087, COL27A1, ZFPM2, RAB37, ARK2C, ZNF547,
ARHGEF33, ZNF418, RASGEF1C, CRTC1, KCNC3, SLC9A5, SYT4, UNC80, TMEM151B, TSC1, KCND2, DGKE, CACNG2, TRIM9, SLC22A31, CAPRIN2, NPFFR1, GLCE, RNF144A, FAM153B, FRMPD3, SYNGR1, RAB26, IGSF21, DIRAS2,
RTN4R, ZNF540, NYNRIN, PAXIP1, VN1R1, ZNF157, EML5, FAM153CP, MPP3, YPEL4, PRMT7, IDUA, IGLON5, RIT2, PNISR, GPSM1, DIPK1B, ABCG4, LZTS3, CDH15, SH3GL2, GPRASP1, EME2, TSC2, DGCR5,
CCDC177, RTL5, GPR83, IQSEC3, ABCD4, ELAVL3, MAPK11, SAFB2, KLC2, L1CAM, GPR148, SRGAP3, IGDCC3, GACAT2, SKI, SUPT7L, ZNF334, SCRT2, OR1F1, NRXN3, GRAMD1B, TRANK1, CADPS2, ZNF793, PVALEF
